# Endothelial cell, Spleen

Organism: Homo sapiens
Source: CellMarker 2.0
Tissue: Spleen
Condition: normal

Marker genes (9):
- TIMP3 (TIMP metallopeptidase inhibitor 3): experiment (PMID 34872616)
- VWF (von Willebrand factor): experiment (PMID 34872616)
- TM4SF1 (transmembrane 4 L six family member 1): experiment (PMID 34872616)
- ITGA1 (integrin subunit alpha 1): experiment (PMID 34872616)
- IFI27 (interferon alpha inducible protein 27): experiment (PMID 34872616)
- PROX1 (prospero homeobox 1): experiment (PMID 34872616)
- NR2F2 (nuclear receptor subfamily 2 group F member 2): experiment (PMID 34872616)
- PVLAP: experiment (PMID 34872616)
- PCDH17 (protocadherin 17): experiment (PMID 34872616)

Cell Ontology: CL:0000115
Papers: geneBasis: an iterative approach for unsupervised selection of targeted gene panels from scRNA-seq. Genome biology 2021 (PMID 34872616)
